Organism: Homo sapiens
Source: Enrichr library Jensen TISSUES (part 1 of 2)
Set type: genes or proteins expressed in a tissue or cell type
Resource: http://tissues.jensenlab.org/

Genes (4544):
APEX1, CDKN1C, NOM1, DYNLRB1, POLR3H, ADGRB2, ASIC4, HOMER1, MAN2A2, YJU2B, RPS10, GJA1, AHCYL1, BAP1, KPNA2, SGK1, TMEM176A, LILRA4, UBAP2, NHP2, METTL26, TBC1D17, MICOS13, LRRIQ3, NUMBL,
PARK7, SPG7, HSBP1, FYB1, TCF25, GNPAT, SLC10A7, OGFR, CNN3, GAD2, NHERF1, CNOT7, GPX3, STOML1, ZNF485, PCSK2, ATP6V0D1, RANBP1, EPHX1, GLUL, UBE2Z, SACK1A, XPC, RNF130, PLAUR,
TMED2, TRIM33, NDUFB8, ZFYVE16, TAF9, AGPAT3, LONP2, SECISBP2, AGPAT1, MACROD1, IARS1, UROD, PSMD10, PURA, ALDOC, CAPRIN1, ABCD3, SEPTIN7, MIS18BP1, RPS18, FBRS, PMP22, MAGEH1, MFN2, SDCBP,
GRM3, LRRC4C, ATP5PO, DMWD, GAS2L1, PRPF8, COX14, IQSEC2, DAW1, SLC48A1, SF3B3, GNL3, RYBP, HERC1, SPEN, SPCS1, ARHGAP1, LSM6, FIBP, LRP11, PSMD12, CHRDL1, UTP14C, FEZ1, SLC24A4,
COX8A, SLIRP, NEDD1, ATAT1, PPFIA4, DNAJB9, CD6, MMP25, NXPH3, RALYL, UTP23, HNRNPF, EHBP1, RHCE, FAM131B, PHLDB2, ENTREP2, ZBTB4, MIF, XKR8, BZW2, PLIN3, ZNF605, SRPK3, CRYAB,
KCNN4, TATDN1, HNRNPM, NCBP2, INPP5E, CHMP1A, PCP4, RRAGC, EWSR1, HNRNPH2, CHLSN, IDS, MRPL47, PPM1G, USP24, C1QL1, DDX59, RAMP1, PANK2, EIF4G3, DCP2, MRPL40, RCN1, WWC1, SH2B3,
MGLL, SLC66A2, NLGN1, GRIA1, CLSTN1, SPRY1, RPA1, NPEPL1, NOMO1, MARK3, KLC1, GPR88, BRMS1L, STARD7, COL11A2, PRDX4, TRIM13, RPS3A, NLRX1, ZNF704, PI4KA, ZDHHC19, DDX24, ARL6IP4, SH3BGRL,
STX10, CFAP43, GNG5B, CREB3, PDXK, PFKL, TPD52L2, CYP46A1, KLK9, CRMP1, ARAP2, TRIM51, FSD1L, ATG3, COPZ1, SRSF6, UBR1, CBX1, BTG2, ZBTB9, GDI2, RNF115, MMADHC, DEK, TEX35,
UHMK1, PRAF2, TAB2, ETV7, EIF4A2, SNX27, SEPTIN8, EIF2B2, TMEM178A, CLTA, LARS1, FUT3, PRMT1, ARMCX6, ARHGAP10, SNX4, PLD5, PTPRK, GRHPR, CYP51A1, GFER, PTPRF, RABL6, HTR6, ANKRA2,
LSM4, PLTP, WNK2, ST6GAL1, VKORC1, PSMA2, EGFL7, C1orf21, OSBP, LAPTM4B, FOXP1, LTAP1, PTDSS1, WASHC4, CHST15, NRXN1, ALDH9A1, SF3A1, PHB2, TOR1AIP2, EXOC4, EI24, LRPAP1, MYH10, R3HCC1,
DDRGK1, CD46, RNASEK-C17orf49, HSP90AA1, SEC14L1, PRSS54, CERS6, FAM32A, EIF3D, MEST, MAB21L4, INO80B, CRAT, COQ9, EIF6, ANKRD31, MTHFD1, CCDC9, TAF11, SAMD9, RAN, SLC35E2A, MAST2, BCAS2, TUBA4A,
SORL1, FLNB, PCSK1N, PAQR4, TIMM17A, PTPRU, TNPO2, OTUD4, YARS1, BCAP31, SEC31A, FABP5, AP1B1, PGM1, SAA1, DBNDD2, GLMP, OXCT1, GINS2, CCDC110, IL6ST, YS003, HECTD1, DNAJA1, SCAMP3,
EIF4H, GNAO1, HNRNPDL, SPOCK1, ZMYND8, SP3, MPV17L2, SUMO4, COL4A2, BTN3A1, YWHAZ, ABLIM1, LRRC39, PPP2R2B, C1orf122, ROGDI, ZNF687, SRP14, TFEB, MMD, RAB5A, CD63, MTMR9, ABHD11, ELOF1,
NUP43, RPS26, CLNS1A, ST3GAL5, CNST, UBAP2L, CLINT1, SETD5, CDIPT, GARS1, ENC1, SNX10, EIF2AK1, TMEM117, AKR1B1, ZNF670, RABAC1, IDH3A, RNF13, ACOT8, ATP5PD, METTL9, RAD9A, VAMP1, KCNS1,
ZNG1F, CABP1, TMEM14B, MRPL57, MEGF10, RBM26, ABCC1, DYNLL1, RNF114, CNPY2, HMGN1, LANCL1, APOL2, IPO7, HECTD3, FAM162B, QSOX1, SSBP1, EIF3CL, LZTS3, CTDSP1, NCAPG2, ADGRG1, AKTIP, RBM10,
HLCS, JAK1, RCN2, SUMO1, DDX19B, ITPKB, SCRN1, CHL1, SH2B2, GSK3A, ANAPC15, MBNL2, EDF1, TKT, FGFR1, EML6, BTBD2, SV2A, CFAP97D1, ATP6V0E2, RAB31, SURF1, MUS81, SNN, MTMR6,
ANP32B, GABRA2, PHF6, ARPC4, MAP2K3, PGK1, NDUFB9, ZSCAN18, RIMS1, FAM174A, PNRC1, KIAA1143, COPA, GPX4, ANKAR, TMEM134, PGAM1, TXNDC11, GRB2, STAT4, EIF3A, SNX32, TRUB1, CHD4, SUGCT,
DOK1, CCND2, RAB1A, DDHD1, SZRD1, FDPS, UQCRQ, CAMK2A, CKAP5, SHANK2, TAGLN3, RNF122, MAPT, CDC20, NLGN4X, EPHB4, CEP19, SERPINI1, MSMO1, PSMD14, GFOD1, TOB1, KPNA6, CKMT1A, GORASP2,
MPP1, OCA2, YWHAH, POLR2A, UNC50, RPS5, POLDIP3, CACNA2D2, MACIR, GABARAPL2, FMN1, RNF187, GAS7, CHCHD3, MGST1, RFK, GTF2H5, NDUFS2, ARF4, EEF2, MLC1, TRPV6, FAM107B, NXN, FBXW9,
ZNF786, IL1RAP, ZMAT3, PIEZO2, IER2, PSMA5, NCDN, ZNHIT1, ASAP1, TM9SF4, RNPS1, SNW1, TMEM130, EIF2S1, HDDC2, DGKD, SERPINE2, PPP6R3, LACTB, LRP1, SGCE, GAB3, PSMD6, PDP1, CAMTA1,
CACNG3, BRD8, SLC4A1, PSMC2, BHLHE40, PRR12, MTDH, CLTRN, FOXG1, JTB, RBMX2, ERV3-1, LRCH4, CANT1, SRRT, TMF1, SIK3, SPINK4, LSMEM2, FPGS, REEP5, USP4, APBA2, QKI, POLR2K,
FAM3D, RIGI, LARP4, GAB4, LGALS3, U2AF2, TBC1D10A, RGS5, APPBP2, GSTA4, ANKMY2, HDAC8, NCAM1, LRRIQ1, SMARCC2, DNTTIP2, NCK2, ARV1, GSTO1, REV1, PPME1, PLK2, FAM20B, COL27A1, TRAPPC8,
SH3GL3, SH3GLB2, SDHAF1, SERPINF1, ESD, MED29, CCDC90B, CCT7, PSMC3, CELF3, BMERB1, CHD8, NOL7, FYRD1, SPDYA, ZNF236, OAS3, RBM17, GTF2A2, TTC14, GPD1L, CTDSP2, DPP10, RSAD1, ZNF331,
ATP6V1D, HNRNPAB, IRF3, LAPTM5, KRTAP3-2, MBD1, ASTN1, TTC19, STAT3, TFDP1, ANP32A, FYN, DHX40, CTBP1, TBL2, SLC35E2B, MSH5, YLPM1, ABAT, MAP3K12, PIP5K1C, RTN3, WDR1, CDC42SE2, SERPING1,
IGFBP7, ATP13A4, ITPA, TNPO3, MRPS23, KIF3C, MYLK, SUPT16H, ANKRD13C, FKBP2, TLE4, BCL7C, COL9A3, DDB2, SSRP1, RPL41, NT5C3B, PIK3R1, TBC1D5, PLPPR1, RHNO1, KIAA1586, MRPS11, VPS26A, DDB1,
NDUFS7, MPC1, ADAM32, MTARC1, ACTR3, HSPA1B, LRRC58, NASP, FRMD5, LUC7L2, RPS7, RTF1, TARS2, SAPCD1, SLC4A4, NOP10, FDFT1, CEP104, TRIM9, PUM1, MYT1L, TOMM7, EOMES, UBAC1, SLC16A7,
VIM, KATNIP, UTP6, DMTN, ZBED5, ZCCHC9, FAM50A, LAMTOR1, COQ5, RPS4X, GHITM, ZNF146, APC, ZNF148, PALM2AKAP2, SBNO2, TMIE, C1QTNF6, SCAND3, PREPL, SFXN5, TNRC6B, PSMD11, TIMM21, TRAF4,
SLC25A5, CRYL1, AATF, C1orf52, UNC119, ZNF768, F3, FBXO8, SHISA3, ATP13A2, CANX, PFKFB3, HBS1L, STRAP, UNC45A, TPD52L1, FUZ, ARID1A, CD81, GCOM1, MRPL12, ZC3H11A, MLH1, MOSPD3, EIF3G,
RAB11A, KLF16, RABL3, BPHL, ZNF721, HSP90AB1, SCN10A, MZB1, KIF5C, LIPA, S100A10, KLHL3, CCT6A, MKNK1, ACAT2, IARS2, MAPK1IP1L, RPS15, MAP2K5, MINDY3, APBB1, TLCD3B, RPRD2, ABCA5, NAPA,
HADHB, GOLM1, TIPE3, RARS2, RALB, ARHGAP45, F8A2, STUM, ZNF624, ASL, NDUFV1, DYNC1H1, ZC3H15, NDN, DCTN6, SNF8, SUDS3, CD83, ISY1, PFN1, LGALS3BP, LGI1, GABARAP, ELMOD2, HPS6,
ZBTB20, ACADS, DNAJC24, DDX53, RPL38, TSPYL5, PDCD10, IGFBP6, ZDBF2, SLC7A5, SNAP91, DNAJC6, SLPI, LRPPRC, DDX21, ATG12, RHEB, SRP72, BIN1, SRFBP1, GPM6A, CCDC71, ZBTB16, RPL27, AADAT,
ICAM1, ARPC1A, TMX3, LTA4H, LCN8, CYCS, TMEM184B, NFASC, CTNND1, KCNAB1, RBIS, MDH1, PHYHIP, FASN, NSG2, AP3S1, SYNPO, IL22RA2, PLCXD1, FRYL, SLC11A2, SUCLA2, UQCRC1, NONO, ZNF284,
MARVELD3, BSN, CD59, CYB561D1, RTBDN, ATP13A1, DGKE, SAMD11, TYRO3, SLC39A1, RBM5, ATP6V1G2, KCNAB2, ATXN1, UFC1, CRYZL1, HCLS1, CREB3L1, DUSP22, SRL, CYSTM1, SYNGR1, PDZD2, ATP1B3, SYP,
MAPK8IP1, BRPF1, KIRREL2, TMTC3, PNKP, NUDT1, CPSF2, PSME2, RPA3, SPATS2L, PPP2CA, SYPL1, RNF135, RPF2, PSMC6, RSPO2, TSC2, SLK, NECAB1, ZNF451, FADS1, ANXA6, PRKACB, TERT, LRSAM1,
TBC1D9B, RAB1B, PPHLN1, GPRC5B, UBE2L3, SAFB, PROSER2, HNRNPL, CFB, COPG1, SERINC3, TMSB10, CCDC186, PHLDB1, LARP1, POLR1D, C14orf132, PAFAH1B1, SAMD10, ZDHHC5, TERF2, PPP4R3B, FDX1, CCAR1, CSTF2,
MAPKBP1, THOC2, SKIC8, UBA6, GPR27, MCF2L, DPP7, RICTOR, MAPKAPK3, ATP6V0A1, DHRSX, H1-8, HEXIM1, GDPD2, KIF1C, PSMB1, DRAM2, PDCD6, DRC1, TMEM87A, NCOR2, ANKRD20A1, KYAT3, PLEKHA7, POC1B,
DUSP6, SEMA3F, GYPC, C12orf76, GLG1, RNF10, MRPL33, FAM171A1, SKA2, TBC1D4, EPM2AIP1, PBX2, H2BC26, ZNF678, ATP5F1B, TPT1, RBFOX1, AP3D1, ARPC2, SYVN1, FOXH1, PFDN5, ZC2HC1A, ACTL8, ZNF521,
GUCY1A1, THAP4, CAP2, AHI1, HPCAL1, TMEM214, POLE3, CDHR3, ENAH, ECH1, COLGALT1, COCH, DDX42, COL28A1, FAM222A, G3BP1, ATIC, SUMO3, SLC3A2, ANKRD36BP1, MARS1, ENPP4, TCEA1, CAMK2N2, RPS29,
IRF2BP1, DKK3, SETD9, LZTR1, CDC123, PIP4K2A, APLP1, UAP1, ATP2B2, IQGAP1, NCKIPSD, USP48, MYDGF, HNRNPUL2, PPP1R14A, SAMM50, ARF5, LENG8, ARPC5, DOCK9, N4BP2L2, B3GNT4, FBXO7, DCTN3, SUB1,
NOTCH3, AHCY, COX5B, FAH, DGAT2L6, CFAP53, DGCR2, PPP3CA, TAPBP, HMOX2, SLC39A4, TEX261, NUPR1, CHGA, VAMP2, SARAF, GP1BB, SUPV3L1, NKAP, SLC30A8, CHN1, NCKAP1, SHISA5, PRPF38A, PRKCI,
HSPA12A, SRSF3, TNFRSF10B, EXOC3, NPC2, B4GALT5, ISL2, HLTF, PDE12, TAC1, ATOSA, RGS6, MRFAP1, MEPCE, DEXI, STOX1, ABCC5, CTNNA1, GUK1, BNC2, SPATA20, CNOT9, DYNC1LI1, LIPE, KIF27,
PFDN6, SPRY2, GANAB, TOP1, COMMD9, NUDT4, HSPD1, RPL18, NEFH, HECTD4, NACC2, NDUFC2, ATP1B2, MAPKAPK2, PDCD6IP, AARS1, SLC7A1, NDRG4, RPS20, CSNK2B, PSMC1, NOAZFP, IP6K1, ID2, ZSWIM5,
GTF2E2, MEF2C, ATOH8, GSS, GSTK1, CTSD, C14orf39, RPS8, PCSK6, CUX1, NDUFA11, LUZP1, MYL6, CORO2B, SRP68, DAZAP2, CSTB, PGBD2, ICE1, PPP1R3B, MT3, FOXN3, NPR1, RFX5, NFE2L1,
CRCP, PSMD1, HSPH1, WDR77, ZNF692, MSANTD3-TMEFF1, GLRX5, PKIA, FIG4, GRINA, PLEKHJ1, NDUFA5, PLPP7, ASNS, SCP2, MAP4K4, COX7B, BLOC1S1, TCEAL5, PTRH2, KCNB1, SUZ12, ANKRD30B, POU6F2, NCOA1,
ADH4, DDX39B, DOHH, ASAP2, DGKA, SNRNP27, NIPAL1, H4C3, SLC25A4, NDUFS6, NUP93, NRGN, PER3, ILK, RAPGEF3, SCAP, NFU1, NTRK2, FKBP1C, TLE5, CCNC, TRAPPC12, UBE2V1, ZMIZ2, PRAM1,
COPRS, NCLN, VMP1, VPS37C, GALNTL5, ADI1, UCMA, ATP6V0B, SIRT3, HIPK1, C16orf78, ANKRD35, H3-3A, KIFC3, ADAM22, PACSIN2, ZNF385B, DNM3, BSG, PPT1, KPNA3, KLK1, PRSS48, CSTF3, SPMIP4,
UQCRFS1, VTI1B, CIMIP2C, RRS1, TMED9, MOB3B, RPS14, ID1, ZNF462, CMPK1, BAZ2A, CMTR1, RCOR2, PDXDC1, PRRC2C, ZUP1, ELOVL4, SNRNP70, ALS2CL, NIPA2, OSBPL8, SACS, NDUFB6, NFATC4, FAM193B,
CALM1, A1CF, DAAM2, SUCLG1, CYP2A7, UBXN6, FEM1C, HMGCL, C11orf58, BLVRB, PRR13, AQP6, TARBP1, ST18, AP3M2, HAX1, PLEC, UBE4B, DDIT3, TACC2, PPP2R5B, ANXA11, NSF, NDUFB2, TCEAL7,
MORF4L2, GRK6, REG3G, GADD45A, ZNF609, IFT46, NIBAN2, VPS36, CLEC18C, CASC3, PRKG1, TBC1D8B, CCDC120, MLXIPL, MSRB1, TRPT1, FGFR2, FTH1, TLK1, LMOD3, R3HDM1, VIRMA, PIH1D1, CASP9, B3GAT1,
ZNF207, RAB6C, MTOR, ZNRF2, REX1BD, TMEM230, SPAG7, TATDN2, CCNH, PRKAR2B, DNAH17, KRT10, ASH2L, FAAP20, NDUFB10, DHCR24, NDEL1, NT5C2, SPAG17, NDUFA13, RIPOR1, BCL2L13, DIXDC1, DNAJB1, MRPL41,
TECPR1, ERCC1, SETDB1, SEL1L, ARCN1, ITGB1BP1, MAGI3, FAM234B, POLR2G, UBE2E3, RMC1, ARGLU1, RUFY3, ACTR2, OSBPL1A, RPS19, USP9X, DEGS1, UBA2, ZNF554, DHX32, TMEM109, ATP8B4, MYG1, CREG1,
VPS39, PMPCB, VPS28, SINHCAF, PADI1, CDAN1, GABRD, USP47, GCSH, UBE2M, IMMP2L, CAPN2, SF3B6, ATP5MC3, NDUFC1, SLC1A4, SLC9A7, GRIPAP1, RPL10A, DPH1, GMPS, EEF1B2, HIVEP2, METTL21A, CAPS2,
PARP8, OAZ1, MBD4, PSMB5, DDX5, CD99, SRSF2, RPL35A, PDHX, TBC1D8, TMEM43, RPAIN, SBNO1, ARPP21, ITM2A, FGF13, TSPYL4, ZDHHC11, BTBD8, SAT1, TRAPPC14, POLB, NEDD4L, CARHSP1, TDP2,
DYSF, EEF1A2, RAB35, TFF1, CENPK, RBM8A, CCNI, USP7, RAP1GAP, HMGN3, CSTPP1, GAP43, TMEM126B, INPP5F, RUNDC3A, RBM7, ATRNL1, LGALS1, XPNPEP3, UBL4A, CRYM, ARL4D, PDIA6, SLC30A1, PSMG1,
ZC3H7A, PCM1, CHMP7, ASPHD1, DAP3, STX8, PSMD7, FOLR2, KIAA1958, WNT10B, OS9, SERPINB12, CDC16, ACIN1, COMMD7, MYH9, KALRN, TMCC2, EIF3H, RNF31, CATSPERZ, TOMM70, ACVR1B, TTC23, SYNGR3,
MCC, ITFG1, AK1, CCDC73, UFM1, LCMT1, ZNRF4, YTHDF1, ANKS1A, COL16A1, NDUFB7, RBMXL3, HIGD1A, ARMCX1, GATAD2B, RAB4A, GPBP1, PDZD4, ZCRB1, ELP1, ATP1A2, TM2D3, CGAS, SNRPA1, NDUFB5,
DICER1, DNMBP, TBCA, PIK3C2A, RBM6, FAR2, ANAPC7, DGCR6, MMP24, BZW1, AGT, TERF2IP, RAB2B, CALCOCO2, RSPH6A, TCF7L1, SLTM, ELMO1, TRMT61A, MAPK8IP2, NSMF, LRRCC1, CEP350, PPP2R2C, CLIP2,
TLE1, EPB41L5, ALDH18A1, SHISA4, ZFAND2B, CLUH, YPEL1, GNE, SYNJ1, NBEA, CDK14, NDUFA10, PPP1CB, KCNA6, TMEM203, HPN, CROT, H3-3B, CDRT15, CASP8, COX6A1, LHFPL6, P4HTM, RIBC1, TRAPPC3,
AARS2, URM1, SH3KBP1, EIF4E2, COLGALT2, SEC11A, ACYP2, BROX, APRT, SYT14, FADS2, AKAP8, B3GNT1, ATP5MG, RAB14, SLC71A2, RNF103, TIMM22, SLC12A7, TAFA4, TMEM47, OPCML, DDAH1, SLC30A9, TUBB,
BBS1, PCDH10, SMYD2, TNKS, PBX1, CELF4, TSPYL2, AACS, ARHGAP32, NCOA4, CNTN4, TTYH2, LDHA, FBXL12, PSMA3, TCP1, ZNF511, PDE10A, BICRA, UBQLN1, CCDC25, PRKAR2A, LIF, CCPG1, RPS6KA2,
PFKFB4, DDX55, TOMM20, PRICKLE1, ZBED1, CCDC85B, HMGCLL1, PTPRZ1, P4HB, NAE1, PLPP3, KIF21A, NPDC1, UBE2F, CD74, ITPRID2, SFPQ, CLTC, PPA2, STMN2, RPS27A, KCTD12, LPAR1, NISCH, RASAL3,
SDHB, NUCKS1, LRRC59, FGFR3, NBEAL1, CYP2A13, GRN, YWHAQ, LRR1, GMFB, NRSN2, NUAK1, BRD9, YTHDF2, TNS3, GDPD1, MIR9-1HG, CAMK2G, SLC26A7, TM6SF2, CCNL1, NCF2, MRPL18, OVOL3, GPI,
POLR2H, FAM13B, AKR7A2, EIF1AX, SLC4A3, TBCB, SYT1, NNAT, H3-5, SMS, MAP1LC3B2, SF3B1, HMX3, CXCL14, AP2B1, FKBP1A, ZNF7, BBLN, TXN, DHX30, CLK1, TIMM23B, FAT1, CCT5, ERP44,
NAB2, DYDC1, ARHGAP21, PGAM4, SART3, MUC3A, UROS, DMRT2, FOXJ1, SLC25A18, CDH2, SCFD1, POMGNT1, DDX56, C1QBP, MYCBPAP, MYO1F, ZNF428, DMRTB1, CLK4, HEY1, MECP2, ERGIC3, GALNTL6, SPTLC3,
UBE2V2, SLC38A1, ZNF444, PSMB6, EPHB3, KLF14, MARCHF4, C3orf18, SLC2A1, APMAP, TOLLIP, SSU72, S100A5, POFUT3, NEFM, MRPL9, FBXO21, IGSF8, CNGB3, IVNS1ABP, GLT8D1, FAM133A, LAS1L, EML2, ATF4,
COPB1, STOM, RPL26L1, LMTK3, BTNL3, IL18BP, ZBTB38, TPP1, MTMR4, LAMP2, SCD5, SMDT1, SLC4A1AP, CSE1L, LMAN1L, RWDD1, RPUSD3, CRACDL, PACSIN1, ATP5F1D, NUBPL, FAM184A, CCER1, TFDP2, TMEM184C,
FKBP15, DNAJC12, SERINC1, NDUFA1, NARF, GAD1, PAQR6, CDH10, BAIAP2, TSPAN13, SNX17, TM9SF2, PDE8B, RBL2, SLC25A3, SYCP3, TMPRSS15, RPL21, SAE1, ALG5, NDUFS5, SMARCA5, PLPBP, SLC35B1, ERMN,
BBX, ARFIP2, CYSLTR2, ARRDC1, NRIP3, INTS3, RPLP1, ARHGAP33, TGM7, RTRAF, IRX3, NDUFV2, WDR45B, HORMAD1, ECSIT, NKTR, DPP6, ARHGEF10L, SMPD4, SH3GL1, SLC25A51, EFR3A, NREP, SNRNP200, CEBPD,
CHCT1, TSC22D1, INTS10, KCTD13, RPS3, ARRDC1-AS1, TRAK2, NFIB, REC114, SPAG16, SEPHS2, TRAPPC4, SRP9, TAF7, TNFRSF21, GLDN, SOCS3, NUTM2F, RHD, SPINT2, CTSB, TMUB1, RING1, AIMP1, ZNF574,
CSRP1, CHD3, RBMS1, HTT, PSMD13, ZNF326, POLR3K, OLFM1, RO60, PRKACA, TRIR, DPP8, MNT, RNPEPL1, RNF144A, KCTD1, DCXR, CPT1A, XPNPEP1, PENK, EFTUD2, PDE4B, COXFA4, ARHGAP5, CAPRIN2,
RAPGEF2, KIFAP3, PEPD, H2AZ2, UBXN11, AKR1E2, KHDRBS1, CKS2, ECHS1, SLC5A12, XPO5, PFDN4, YIPF1, HDGFL1, CRELD2, ZMYM3, RPL37A, SPTBN1, AKAP12, LVRN, KIF5B, SH3YL1, CELF1, ANKRD17, AP1S3,
PHLPP1, PLPPR2, HIP1R, POM121C, ERI1, NRDC, CMC2, RSPH10B2, RIMBP2, MIIP, GIGYF2, SPPL2A, TAF6, AKIP1, EVI2A, QNG1, CUEDC2, COPS7A, PPP1R3C, WDR13, COPS4, TTC3, FAM53B, EGFLAM, PRKCA,
XRCC1, SHLD2, LZIC, ARHGAP4, TIGD7, MRPL35, CEP170, PACS1, CHPT1, PTRHD1, PAN3, PID1, INF2, PCBP1, NDE1, EFCAB14, KLF9, ALDH2, NELFB, DNM1, STAMBP, ZMYND11, MOB4, DHRS7, ZC3H4,
L1CAM, PIPOX, STK32B, GAB2, SHTN1, CHST2, ZNF526, FAM89B, RSPH1, UBE2Q1, CTSH, SEC13, CNOT2, PUS7, SUSD6, ABCA2, CBX5, CEP85L, SUGP2, NDUFAF5, DNAJB6, CDV3, BCL7B, DHRS4, MAPK8IP3,
NT5C, DNASE1, PCBP2, IPO13, DHX15, NPPA, TSG101, CLASP2, CIMIP2A, TSEN15, UCP2, TINF2, CFAP20, CRY2, RBPJ, SPG21, GLS2, STX12, DYNC2I2, KIDINS220, KRTAP4-2, HRNR, ACTR10, C5orf15, CAPN12,
PRPSAP1, SHANK3, SCG5, CARS1, CD200, BUD31, TMEM59L, DTNBP1, HEMGN, NOP56, USP43, CYP4F12, ATG4C, IFNK, STEEP1, MOGAT3, PSMG2, MYL12A, MVP, TXNRD1, DFFA, USPL1, TMX2, ILRUN, HLA-E,
TEDC1, GNA14, HOXC13, GPN1, PILRB, ANAPC13, CIDEB, RPS23, SLIT2, 61E3, HPRT1, AMMECR1, DCBLD1, TERF1, SEMA3G, HMX1, PTPN11, ASXL2, VTI1A, MFF, PTPRN, SNRPD3, ACACA, IFITM1, EDIL3,
COTL1, RBM25, SND1, SLC25A6, ST8SIA6, ZFP64, APOO, RBFOX2, ZNF680, RPL30, TMC6, PINK1, FXYD3, AKAP11, TJP1, WIPF2, SCLT1, SRSF9, DNAJB2, BRD2, PRDM4, MKRN2, HSPE1, SLC9A6, OR10G7,
DNTTIP1, RBM42, LSM1, CZIB, CASZ1, GGPS1, ESYT1, SRRM1, MT-ND6, EMC7, ECPAS, RBM23, FBXL5, SULT1C3, RPS25, CDC14B, ADD2, EGR1, CHAC2, ZNF75A, AZGP1, TAX1BP1, DPM1, WDR73, ADCY3,
GAK, DRC4, SIPA1L1, GAS2, IQCC, VBP1, LRIG1, MAGED1, CTNND2, LAPTM4A, SCNM1, PRRT3, RPS27L, ETFA, STAU1, CTSF, NFAM1, LAMB4, NET1, NAAA, SHMT2, CENPL, RPS6KA1, S100A4, BAG1,
SNRK, SLC28A1, ATP5PB, H3BLX2, GTF2I, PIGK, MID1IP1, SNTA1, POTEF, HSF4, PPP1R7, CFAP36, HS6ST2, SCYL2, IFT81, DGKB, PIP4K2B, AMD1, PPT2, TAGLN, MAP1S, DNAJC2, RPL28, ALK, PHKB,
PRODH, ZFAND5, FBH1, RFTN1, CNOT1, MRPL2, PIM2, PCNA, SMOX, CBX7, CAMKK2, NAP1L2, GIPC1, ASTE1, PRR4, SLF2, SLC38A2, BASP1, GUCA2A, RBM22, CCDC148, PCMTD2, XAGE2, TSPAN5, IER3IP1,
ARHGAP42, API5, EGR3, PTPN6, SNAPIN, TLN1, BMI1, PTOV1, CES2, TMEM18, FBL, MYCBP2, ATP9A, HNRNPR, DAB1, ZNF30, ZFP69, H2AC25, SASH3, ILF3, MFRP, SCRG1, EPB41L3, WDR26, RAPGEF5,
SLC20A1, LSM7, RAD23A, CHMP4B, TMX4, GRAMD2B, TMEM258, LYL1, KDM1B, BTBD3, SELENOW, EDRF1, GDE1, DNAI3, EVPL, GATM, IFI30, ZNF581, IPO9, SLC35A2, SORBS3, RNF5, PRPF3, PDIA3, ARL3,
ZNF579, JUNB, PJA2, GPX1, EFCAB13, GRM4, MAP4, DUSP26, GABRR2, PDIA5, ETNPPL, TAMALIN, PPIL3, AMT, RUSC2, ACLY, RPL36A, INSM2, NOP53, SGSM3, JOSD1, CDC42BPA, SNX22, SPANXD, FBXW11,
TSLIG3A, FBXW8, SRP19, PARL, NRCAM, RPL5, TBK1, RGS2, TSC22D4, SCN3A, ADAMTS19, FOLR1, EGFL8, ZNF75D, CDK12, BTF3L4, PCDH11X, UBE2Q2, GALNT11, ARHGEF4, CPAP, PPP1R1B, WIPI2, BLTP3B, NAA10,
MYD88, USP14, RHOQ, SPTLC1, IPO4, ACADVL, NUBP2, FXYD7, CMPK2, RPL39, CGGBP1, NR2C2, SC5D, CDK2AP2, CPSF7, ACOT7, H2BW2, HADHA, SNRPG, GADD45GIP1, CCDC125, COL6A1, APLP2, PPP1R11, RAB7A,
LHX8, AMPD2, RTKN, PLAAT3, EMC2, TICAM2, CTNNBL1, BIVM, RPGR, GATD3, PAGE3, RDX, ORAI3, SERBP1, CLSTN3, UPF3A, DUSP3, NDUFA8, TPBG, TNS2, CCDC92, HLF, LIPI, AFF4, ZNF585A,
NDFIP1, ADD1, DAG1, ITGA9, BACE1, NEDD8, JUND, SDHD, TWF2, NAPRT, ZNHIT3, IDH2, DGKI, PLAAT4, B2M, TDRD9, DPP9, LYSMD1, SSX2IP, MRC2, SEC16A, ATP6AP2, TCEAL2, OR52K1, CA14,
APC2, JAM2, CTTN, PLPP1, ANKRD24, NPEPPS, PSMD4, COX6B1, AGAP1, PGLS, PSMC4, MBP, PCNP, NAXD, UBE2B, FXYD6, CLDN1, ATP6V1H, ACAA1, RHOBTB3, SH3GL2, GABPB2, RBBP7, TECRL, GPS1,
BRWD3, TMT1A, SPTAN1, SSBP2, EXOSC3, MPC2, FASTK, BRINP1, ARHGEF18, STK39, CTBP2, ARL6IP1, COX6C, WASHC3, ARL2BP, CCNDBP1, LPCAT4, TFPT, MACROH2A1, CLIC4, CYB5R3, MCAM, SH3BP5, TIMM17B, ARFGAP1

Gene list: Medulla_oblongata
